Cell type: Kc, Skin
Species: Homo sapiens
Database: singleCellBase
Papers: Deciphering the functional heterogeneity of skin fibroblasts using single-cell RNA sequencing
Tissue: Skin

Markers, PMID 31930613 (2):
- KRT1 (keratin 1)
- KRT14 (keratin 14)
